GO term: ferroxidase activity
Species: Aspergillus nidulans FGSC A4
Database: Gene Ontology annotations
Description: Catalysis of the reaction: 4 Fe2+ + 4 H+ + O2 = 4 Fe3+ + 2 H2O.
Identifier: GO:0004322
Parent terms: is a oxidoreductase activity, acting on metal ions, oxygen as acceptor
Aspect: molecular function
Evidence codes: IEA electronic annotation

Genes annotated directly (1):
- ANIA_01986 (ferroxidase): enables, IEA
